Organism: Homo sapiens
Source: DisGeNET, all sources
Class: Anatomical Abnormality

Score 0.3 or more (10):
- RUNX2 (RUNX family transcription factor 2)
- FGFR2 (fibroblast growth factor receptor 2)
- LRP4 (LDL receptor related protein 4)
- MSX1 (msh homeobox 1)
- PAX6 (paired box 6)
- PITX2 (paired like homeodomain 2)
- TBX3 (T-box transcription factor 3)
- TMCO1 (transmembrane and coiled-coil domains 1)
- ANKH (ANKH inorganic pyrophosphate transport regulator)
- SLC39A13 (solute carrier family 39 member 13)

Score 0.1 to 0.3 (36):
WNT10A, CA2, CLCN7, CTSK, DHCR7, FBN1, FLNA, HRAS, KRAS, NRAS, NECTIN1, RPS6KA3, SH3BP2, MAP3K7, TCOF1, TRAF6, NAA10, IKBKG, TP63, LONP1, ADAMTS3, POLR1C, PLEKHM1, TCIRG1, RAI1,
PPP1R13L, EDAR, POLR1D, BCOR, PORCN, FAT4, ADAMTS10, ANTXR2, KDF1, EDARADD, CCBE1

Score below 0.1, mostly text-mined (8):
- EVC2 (EvC ciliary complex subunit 2)
- ALX3 (ALX homeobox 3)
- DLX2 (distal-less homeobox 2)
- HOXD10 (homeobox D10)
- KRT17 (keratin 17)
- TGFB1 (transforming growth factor beta 1)
- SLC4A4 (solute carrier family 4 member 4)
- SMOC2 (SPARC related modular calcium binding 2)

Disease: Tooth Abnormalities
UMLS: C0040427
